# HYDROCORTISONE VALERATE

Organism: Homo sapiens
Source: Probes & Drugs

Targets (6):
- HSD11B2 (hydroxysteroid 11-beta dehydrogenase 2): inhibitor
- KMT2A (lysine methyltransferase 2A): biochemical pActivity 4.85
- HSD3B1 (hydroxy-delta-5-steroid dehydrogenase, 3 beta- and steroid delta-isomerase 1): inhibitor
- NR3C1 (nuclear receptor subfamily 3 group C member 1): agonist; drug target
- ANXA1 (annexin A1): agonist
- HIF1A (hypoxia inducible factor 1 subunit alpha): biochemical pActivity 8.3
